H3K27me3 myocyte mm9
Mus musculus, Enrichr library ENCODE Histone Modifications 2015

Set type: genes marked by a histone modification in a cell type, from ChIP-seq
Resource: http://genome.ucsc.edu/ENCODE/downloads.html

Genes (1182):
Slc7a8, Pth2r, Mrap2, Pip5k1b, Cyp26a1, Nr2e3, Pls1, Vipr1, Chat, Kcnj8, Spint1, Zswim5, 9330179D12Rik, Tmod2, Rbbp8nl, Fibcd1, Comp, Slc6a1, Pygo1, Liat1, Scrt2, Arhgap26, Pou2f2, Sox2, H2-Ab1,
Nt5c1a, 2610035F20Rik, Prkch, Dnaaf1, Kirrel2, 4930487D11Rik, Crispld2, Miat, Galnt9, Plxna4, Htr1d, She, Alpl, Mpped1, Slc26a4, Bnc1, Asic2, 1700072O05Rik, Chrna5, Scn8a, Ntsr2, Irf4, Rhbg, Itga9, Stk32b, St8sia5,
Phyhip, Pyy, Coq8a, Celsr3, Shh, Aqp12, Chrna4, Kctd16, Kcnn3, Tpbgl, Kcnc1, Kif26a, Kcng3, Prdm12, Scube1, Srsf12, Nrl, Rims4, Foxd4, Wnt7b, Mmd2, Adgrb1, Dmbx1, Map3k9, 4930478P22Rik,
Tmem163, Dmrt1, Col8a2, Mgat5b, Cfd, Grip2, Npr1, Mn1, Krt71, Jazf1, Cxcl14, Dbx2, Cbs, Tdh, Sdsl, Fam163b, Gja3, Ccdc187, Mmp24, Elavl3, Rbfox3, Foxi3, Alkal2, Ecel1, Ca7, Dpysl5,
Spats2l, Ntrk2, St14, Ush1g, Slc6a21, Rtbdn, Ckmt1, Smarca2, Napsa, Hes5, Ephb1, Clec11a, Rbp4, Kcna1, Mir3088, C1ql2, Kcns1, Prr15l, Kcnc3, Mir3968, Fam170b, Cacna1g, Chrnb2, Emx2os, Rxfp3,
Tdrp, Dpys, Zbtb16, Sertm1, Myrip, St6galnac5, Pard6b, Lbx1, Sez6, Hcn2, Ksr2, Doc2b, Sfrp1, Kcnh6, Trim50, Gpr162, BC089491, Eml6, B4galnt2, Acot5, Pdzrn4, Ptch2, Elapor1, Reep1, Duoxa2,
Npas1, Lingo3, Mesp1, Slc34a3, Sgpp2, Dclk2, Hapln4, Tmem210, Tmem125, Matk, Top1mt, Stxbp5l, Htr6, Mmp17, Vax1, Efhd1, Pou3f2, Unc13b, AI836003, Ankrd27, Gnat1, 6330409D20Rik, Entpd2, Syn2, Lcn9,
Epha10, Vwa5b2, Mir10a, BB283400, Syt3, Efna3, Gabrd, Cd79b, Rasal1, Slc27a2, Apoa4, Jaml, Fam43b, Muc2, Grik4, Alx3, Samd5, Six3os1, Lrtm2, Drd4, Kcnh4, Wrap73, Hes2, Cacna1i, Ccdc177,
Etv2, AI848285, Srd5a2, Tril, Hlf, Foxd1, Odad4, Epb41l4b, Hivep3, Stox1, Ly6h, Cds1, Cecr2, H2-T3, Sel1l3, Ccm2l, Gm5134, Celsr2, Npffr1, Nfkbid, Ovol2, Clec2l, C1qc, Ripply2, Pax7,
Ak4, Slc7a10, Slc35f3, Grip1, Cacna1a, Hpca, Nfe2l3, Prph, Hdgfl3, Stra6l, Pde9a, Fam241b, Lrrc43, 9530059O14Rik, Uncx, Ret, Lhx1os, Glis1, Frat1, Pth1r, Rnf224, Ttc38, Wnt2b, Mir3078, Jph4, Mir124a-1hg,
Ptger3, Rtn4rl1, Tekt4, Grwd1, Dmrta1, Far2, H2-T5, Ftcd, Sall3, Slc47a2, Galr3, 1700030M09Rik, Etnk2, Phyhipl, Slc24a4, Trpc3, Cdk5r2, Satb1, Shank1, Atf3, Efcc1, Krt82, Ttc9b, Pax4, Shisal1,
T, Otop1, Hnf1b, Grb7, Cux2, Prom2, Onecut1, Irf8, Hmx1, Evx1os, Gm16551, Dclk3, Sptb, Ppm1n, Igf2bp1, Kit, Alox12e, Itga11, Hoxd12, Ace3, Krt83, Rnf130, Afap1l1, Fev, Ascl4,
Bmp3, Zfp536, Adrb3, Efs, Vldlr, Pus3, Jph3, Mesp2, Doc2a, Kcnk15, Rprml, Hcrtr1, Ark2c, Prss29, Trpm2, Itpkb, Khdc3, Bicdl1, Hrh2, Mlxipl, Celf5, Kcnk12, Shank2, Ago4, Caskin1,
Rasgrf2, Ocln, Lrrc38, Nkx2-3, Zic2, Gas2l2, Slc6a5, Tfap2e, Kbtbd13, Lpcat2b, Clgn, Entpd8, Lmntd2, Nr4a3, Lefty2, 1700125G02Rik, Pitx1, Hoxd9, Arg2, Coro2a, Atoh7, Lemd1, Inhbb, Pgbd5, Mal,
Mcidas, Lamc3, Fbp1, Rap1gap, Nat8l, Lingo4, Mir124a-1, Chst10, Wiz, Icam1, Mark1, Mir10b, H2-Q2, Ngb, Podn, Tdrd5, Cdx2, Zbtb8b, Gpc5, Pllp, Pla2g2c, Trnp1, Gm14207, Fam174b, Gad2,
Fam181b, Pitpnm3, Dbhos, Adad2, Six6, Pou3f1, Crhr1, Dpf3, Slc1a2, Rnf43, Kcna2, Tbc1d9, Upk3a, Kcnc4, Smoc1, Ntrk1, Gsg1l, Bhlhe23, Gm7616, Ddx25, Hoxd11, Rac2, Iqgap2, Hand2, Cpne7,
Degs2, Acaa1b, Egflam, Plekhd1, Tbx4, Tshr, Muc5b, Lypd3, C130026L21Rik, Tmem145, Slc16a9, 9530036O11Rik, Ankrd34b, Krt72, Gpr45, Tmem132b, Panx2, Nkx2-6, Elfn2, Mei1, Ovol1, C2cd4c, Prss36, Plk5, Wnt3a,
Slc8a3, Cimap1b, Vax2, R3hdm4, Crabp1, Tchh, Podxl2, Adrb1, Camk2n1, Grin2c, Slc24a1, Hoxb13, Gm19345, L3mbtl4, Mctp1, Gstt3, Col27a1, Gipc3, Moxd1, Gm13889, 9130019P16Rik, Foxl2, Plekhd1os, Hoxb4, Sost,
Acvrl1, Ica1l, Trim9, Topaz1, D930020B18Rik, Ntng2, Sema3f, Ascl1, Matn1, Lhx3, Kdf1, Foxn4, Nup210, Camk2b, Emilin3, Cldn14, Prokr2, Tektl1, Gsx2, Ppara, Pou4f3, Jakmip3, Kcnq3, Dcdc2a, Crb3,
Mir129-2, Ppp1r26, Mir375, Tcf15, Cacna1h, Fgf4, Sncb, Prex1, Cldn3, Tcf21, Gm10863, Gm11762, Pm20d2, Dctn3, Sds, Tcf20, Tmem52, Gata5os, Bmp4, Nefh, Nefl, Ctrcos, Gm53, Nkain4, Ly6g6e,
A430088P11Rik, F10, Sigirr, Syt2, Cldn23, Hoxb9, Wbp2nl, Ess2, Ube2ql1, Neurod2, C130021I20Rik, Nccrp1, Lgalsl, Pgap4, Gdap1l1, Asic1, Smc1b, Grhl2, Pbld1, Nol4l, Pvalb, Mybpc3, Galnt16, Hoxb1, Bsn,
Slc16a8, Epha8, Vsx2, Bhlha9, Megf11, Nkx2-2, Obscn, Paqr9, Gm11992, Tmtc1, Ndnf, Ubxn10, Onecut3, AA388235, Ffar3, Epcip, Lhx1, Sema6b, Pou4f2, Nlrc5, Mroh5, Nr0b2, Zpr1, Slc4a4, Cebpe,
Tat, Tekt1, Apoa5, Spdef, Ltb4r2, Tox2, Kcnk3, Dmtn, Rims2, Ephx4, Wnt6, Bmp7, Klhdc7b, Lrrc3c, Hpse2, Krtap17-1, Glp2r, Adra2b, Nlrp6, H2-T13, Kank1, Pank4, Fam89a, Cdhr2, Colgalt2,
Slc9a3, Abcc8, Vwa2, Rnf220, Ihh, AI661453, Npc1l1, Foxb1, Galnt12, Kcnj10, Ppy, Slit1, Bcl11a, Miox, Lmtk3, Cpne6, Fstl4, Fam163a, Mir3065, Kdr, Slc6a3, Scube3, B3gat2, Alox15, Fut4-ps1,
BC030476, Mdfi, Gm14169, Slc4a5, Krtap10-33, Mir124a-3, Ikzf3, Kcng4, Or2b11, Ascl2, Tmem74b, Sp9, Cpm, Camkv, Rybp, Phf21b, Grid1, Bcan, Sun3, St8sia1, Slc30a10, Tbx20, Or13j1, Adgrb2, Lsm14b,
Rap1gap2, Neu4, Foxl2os, Msc, 1700031M16Rik, H2-K2, Creg2, Mir9-3, Cntn2, Hs3st6, Dlgap2, Pde11a, Tspan18, Tmem130, Dtx1, Pnoc, Nkx1-2, Tmc7, Aatk, Mnx1, Gcgr, Rgs9bp, Sox14, Nptx1, Tmprss2,
Chrna3, Alox8, Ptpru, Or2aa1, Nkpd1, Lyzl4, Rnf207, Ikzf1, Emx2, Pnpla5, Wnt5b, Nppc, Hoxd13, Sfrp5, Ism1, Bmp6, Npas3, Sh3rf3, Slc25a23, Ppp1r1b, Neurl1b, Mapre3, Atp2b3, Fam222a, Rcsd1,
Ina, Cyp2w1, Gbx2, Gnal, Trp53i11, Prrt4, 5430421N21RIK, Npas2, Gsc2, Ky, Insl3, Nkx3-2, Camk4, Sctr, Hint2, Mast1, Fbln7, Foxi2, Gfra3, Slc41a3, Gfy, Ntng1, Kremen2, Mapk15, Mir7-2,
Ankrd63, Duox2, Lbx2, Espn, Gjb2, Kcp, Mir3093, Pth2, Synm, Lmx1b, Ntsr1, Psmb8, Sstr3, Brinp2, Cacng5, Stum, Elane, Rhpn1, Nags, Hmx3, Ribc2, Fbxl15, Ltk, Tgm7, Ccnd2,
Cd70, Nrg2, Prss12, Wnt7a, Tmem114, Gstm3, Hoxb5, Acp7, Megf6, Kcnj12, Slc6a7, Pnma2, Nkd1, Krt77, Chst8, Pou2f3, Tesc, Apc2, Hrh3, Otop3, Fignl2, Ccdc3, Tymp, Adra2a, Ca4,
Fjx1, Grid2ip, AI854517, Kbtbd11, Kiss1r, Scn4a, Sfrp2, Krt73, Slc2a10, Gata5, Or4d2, Grin2a, Notum, Fgf15, Amz1, Ltb4r1, Krt78, Sowahd, Lhx5, Il12rb2, Mogat1, Dlgap4, AU022754, Atp1b2, Il17re,
Zfyve28, Slc8a2, Btnl10, Foxe3, Drd1, Adamts8, 2300002M23Rik, Chrdl2, Megf8, Krt90, Gsx1, Fgl2, Lama1, Slc60a1, Pnmt, B020018J22Rik, Scrt1, Ccna1, Tmem121b, Nkx2-1, Hpcal4, Wscd1, Slc6a20a, Fgf8, Srms,
Cbfa2t3, Lrp3, Tnxb, Gm2061, Helt, Tgfbr3, Nipal2, Cfc1, Psd, Cryba2, Scnn1b, Syt7, Mir804, B230323A14Rik, Slc6a17, Wdr86, Opalin, Lrrn2, Rab11fip4, Smagp, Ccdc121rt2, Rtn1, Ebf4, Kcnk13, 4931419H13Rik,
Col9a2, Rgs8, Sncaip, Lgr6, Kif1a, Ptpn5, Gpr83, Egr4, Kcnj11, Psd2, Otof, Nodal, Trabd2b, Slc38a3, Chi3l1, Sall4, Prrt1, Ren2, Cited4, Emx1, Insrr, Neurog1, Pcsk6, Elfn1, Abca3,
Snph, Col2a1, Dbh, Dnajc22, Tbkbp1, Higd1c, Sox18, Fam246a, 1700018B08Rik, Dmkn, 2610528J11Rik, Asb8, Tmem117, Tfcp2l1, 9330182O14Rik, Fam110d, Slc30a2, Edaradd, Brsk2, Ffar4, Krt2, Gfra4, H2-Q1, Dll4, Spon1,
Mir203, Eef1a2, Mmp25, Prdm6, Cyp24a1, Sptbn2, Fa2h, Faah, Cldn7, Pfdn4, Cpne5, Slc25a48, Ptprf, Smtnl2, Snhg11, Fgf3, Spns2, Ccno, Bmyc, Krt7, Tmem151b, Drd5, Lhx8, Rgs22, Olig2, Frrs1l,
Kif5a, Dusp15, Tcp11, Fendrr, Cldn11, Gm13547, Meiob, Nxph3, Igfbpl1, Slc13a3, Ramp3, Clmn, Slc4a1, Tbx10, Cacnb4, Alox12b, Shisa2, Cabp7, Adamts16, Kcnh3, 1700039E22Rik, Trim71, 4930417O22Rik, Tlx2, Tmem221,
Foxf1, Septin3, Prss34, Cdh22, Krt1, Grin1os, 1700092C10Rik, Gjd3, Phactr2, Epx, Cd83, Wscd2, Kcnip3, Nt5c2, Ptx4, Sec14l4, Batf3, 6530402F18Rik, Ccnjl, 2410017I17Rik, Pou4f1, Pax9, Prr19, Ren1, Sox21,
Kndc1, Gfi1, Fhad1, Mir1900, Sox1, Cacng4, Cfap276, Nphs1, Pklr, Hcrt, Hoxb7, Vax2os, Oprd1, Evx1, Cbln1, Nphs1os, Kcnj4, Nrip3, Disc1, Il17d, Hrk, Nkd2, Slc35d3, Slc10a4, Prkcz,
Tmem132e, Wnt1, Kcnk10, Alx4, Atp6v1b1, Tgfa, Strc, Lrmda, Ucn, Gm14204, Mir338, Tal1, Hoxb2, Scn4b, Gdf10, Drgx, Otp, Il31, Ttc22, Entrep1, Sox1ot, Nrros, Cd302, Slc22a3, Tbc1d12,
Mir9-1, Hsdl1, Gm10684, Dhh, Adam11, Slc30a3, Nrxn2, Arid3c, Slc32a1, Avpr1b, Ryr2, Gm5069, D430041D05Rik, Plcb2, Bfsp1, Tac2, Ccr6, Arhgap29, Lrg1, Ca11, Plch2, 4930407I10Rik, Lhx4, Tac1, Matn4,
Ablim2, Ap1b1, Art2b, Rfx4, Paqr4, Rhcg, Susd1, Slc6a11, Nkx2-5, Wnt3, Rspo1, Pla2g2a, Pax2, Mlc1, Adora1, Eln, Kcnt1, Atp6v1c2, Sox10, Dock3, Dgki, Wnt4, Slc1a1, Asb10, Arhgap20,
Rtn4r, Neurog2, Wnt9b, Lrrc10b, Trank1, AI606473, Mir208b, Ntrk3, Llgl2, Wnk2, E030030I06Rik, Gm11190, Cck, Hoxb6, Pde10a, Tfap2c, Tlr9, Sh3gl2, Cbln1os, Kiss1, C2cd4a, Ghsr, Rapgef4, Scube2, Ca15,
Lrrc4b, Spata20, Barx1, Sox7, Tbc1d30, Shd, Adap1, Adra2c, Olfm2, Neurog3, Gpr88, C2cd4b, Plin5, Ngfr, Gsc, Tubb4a, Myo16, Fimp1, Coch, Acr, Pomgnt2, C1qtnf4, Grm6, Kcnma1, B4galnt3,
Skor1, Lrrn4, Plut, Nkx2-2os, Sirpa, Grin1, Tfap2a, Pkdrej, Ca6, Slc39a4, Nova2, Trim67, Ppp1r1a, Hcn4, Snap91, Eya2, Sstr5, Thsd7b, Nr2e1, Tnfrsf11a, Igf2bp3, Lin28a, Plxnc1, Susd4, Olfm1,
Gpr156, Krt75, Cmtm8, Phlda2, Mdga1, Rph3al, Oxtr, Rassf10, Gbx1, Evx2, Tspoap1, Otulinl, Noto, Hoxb8, Srcin1, Cimip3, Barx2, Ppl, Six3, Olig3, Slc52a3, Fkbp6, Ctrc, Kcng2, Or13e8,
1110032F04Rik, Fam78a, Gkn2, Lrrc26, Mafa, Draxin, Tbx21, Rasl10b, Slc18a3, Spata18, Ppm1h, 2810459M11Rik, Tlx1, Frmd5, Ccdc182, Gm9899, Rbpjl, Trp73, Nkx6-2, Slc22a17, Atp2a3, Nfam1, Ucp1, Mcf2l, Gpr27,
Sowahb, Carmil3, Rapgef3
